regulation of dendrite development (GO:0050773)
Homo sapiens, miEAA, GO Annotations indirect mature

microRNAs (210):
hsa-miR-4677-5p, hsa-miR-1914-5p, hsa-miR-548g-5p, hsa-miR-145-5p, hsa-miR-4658, hsa-miR-4445-5p, hsa-miR-301b-3p, hsa-miR-302d-3p, hsa-miR-5585-5p, hsa-miR-5195-5p, hsa-miR-940, hsa-miR-150-5p, hsa-miR-500a-5p, hsa-miR-6754-5p, hsa-miR-520a-3p, hsa-miR-548aw, hsa-miR-130b-3p, hsa-miR-6893-5p, hsa-miR-5589-5p, hsa-miR-7156-5p, hsa-miR-6855-3p, hsa-miR-365a-5p, hsa-miR-4749-5p, hsa-miR-5695, hsa-miR-3183,
hsa-miR-4659b-5p, hsa-miR-198, hsa-miR-483-3p, hsa-miR-5692b, hsa-miR-429, hsa-miR-6764-3p, hsa-miR-20a-5p, hsa-miR-19b-3p, hsa-miR-3136-5p, hsa-miR-548x-5p, hsa-miR-130a-3p, hsa-miR-7107-5p, hsa-miR-323a-3p, hsa-miR-520g-3p, hsa-miR-517c-3p, hsa-miR-1913, hsa-miR-18a-3p, hsa-miR-3616-5p, hsa-miR-550b-2-5p, hsa-miR-6859-5p, hsa-miR-301a-3p, hsa-miR-1245b-5p, hsa-miR-4795-5p, hsa-miR-4439, hsa-miR-4441,
hsa-miR-6814-5p, hsa-miR-4533, hsa-miR-744-5p, hsa-miR-3916, hsa-miR-330-5p, hsa-miR-3125, hsa-miR-106b-5p, hsa-miR-943, hsa-miR-302e, hsa-miR-8070, hsa-miR-526b-3p, hsa-miR-3914, hsa-miR-4482-3p, hsa-miR-4496, hsa-miR-222-3p, hsa-miR-548k, hsa-miR-4765, hsa-miR-548aj-5p, hsa-miR-4706, hsa-miR-3934-5p, hsa-miR-519b-3p, hsa-miR-573, hsa-miR-520e-3p, hsa-miR-4536-3p, hsa-miR-186-5p,
hsa-miR-575, hsa-miR-5089-5p, hsa-miR-6734-3p, hsa-miR-302b-3p, hsa-miR-519c-3p, hsa-miR-548n, hsa-miR-6876-5p, hsa-miR-6808-5p, hsa-miR-93-5p, hsa-miR-3666, hsa-miR-877-3p, hsa-miR-2117, hsa-miR-186-3p, hsa-miR-5193, hsa-miR-508-5p, hsa-miR-4731-5p, hsa-miR-4270, hsa-miR-6780a-3p, hsa-miR-4691-3p, hsa-miR-4295, hsa-miR-519a-3p, hsa-miR-6824-3p, hsa-miR-374a-5p, hsa-miR-4716-5p, hsa-miR-4273,
hsa-miR-4307, hsa-miR-517a-3p, hsa-miR-583, hsa-miR-302a-3p, hsa-miR-4707-3p, hsa-miR-302c-3p, hsa-miR-4476, hsa-miR-373-3p, hsa-miR-3121-3p, hsa-miR-6769b-3p, hsa-miR-7111-3p, hsa-miR-369-3p, hsa-miR-520b-3p, hsa-miR-764, hsa-miR-125a-3p, hsa-miR-324-3p, hsa-miR-6739-3p, hsa-miR-1910-3p, hsa-miR-6719-3p, hsa-miR-5692c, hsa-miR-548ax, hsa-miR-3191-5p, hsa-miR-132-3p, hsa-miR-449b-3p, hsa-miR-200b-3p,
hsa-miR-1295b-3p, hsa-miR-1468-3p, hsa-miR-1236-5p, hsa-miR-8054, hsa-miR-660-3p, hsa-miR-372-3p, hsa-miR-3667-3p, hsa-miR-517b-3p, hsa-miR-5697, hsa-miR-6506-5p, hsa-miR-512-3p, hsa-miR-653-3p, hsa-miR-4793-3p, hsa-miR-4679, hsa-miR-4252, hsa-miR-1238-5p, hsa-miR-4675, hsa-miR-374c-3p, hsa-miR-6768-3p, hsa-miR-211-3p, hsa-miR-374b-5p, hsa-miR-8084, hsa-miR-873-5p, hsa-miR-6881-3p, hsa-miR-4729,
hsa-miR-4518, hsa-miR-20b-5p, hsa-miR-520c-3p, hsa-miR-5590-5p, hsa-miR-1266-5p, hsa-miR-619-5p, hsa-miR-4513, hsa-miR-1-3p, hsa-miR-519d-3p, hsa-miR-365b-5p, hsa-miR-200c-3p, hsa-miR-6511a-5p, hsa-miR-4261, hsa-miR-3934-3p, hsa-miR-6854-5p, hsa-miR-6868-3p, hsa-miR-374c-5p, hsa-miR-651-3p, hsa-miR-6790-5p, hsa-miR-4652-5p, hsa-miR-1234-3p, hsa-miR-2682-5p, hsa-miR-1304-3p, hsa-miR-655-3p, hsa-miR-4659a-5p,
hsa-miR-137-3p, hsa-miR-581, hsa-miR-6857-3p, hsa-miR-4676-5p, hsa-miR-548f-5p, hsa-miR-155-5p, hsa-miR-10a-3p, hsa-miR-449c-5p, hsa-miR-7703, hsa-miR-4282, hsa-miR-3142, hsa-miR-520h, hsa-miR-5003-3p, hsa-miR-4723-3p, hsa-miR-34b-5p, hsa-miR-1283, hsa-miR-19a-3p, hsa-miR-149-5p, hsa-miR-6817-3p, hsa-miR-548ao-5p, hsa-miR-4432, hsa-miR-520d-3p, hsa-miR-615-3p, hsa-miR-4776-3p, hsa-miR-7159-3p,
hsa-miR-106a-5p, hsa-miR-562, hsa-miR-548av-5p, hsa-miR-5186, hsa-miR-17-5p, hsa-miR-326, hsa-miR-518c-5p, hsa-miR-6778-3p, hsa-miR-454-3p, hsa-miR-4758-5p
